# core mediator complex

Organism: Arabidopsis thaliana
Source: Gene Ontology annotations
Aspect: cellular component
Evidence codes: IBA biological aspect of ancestor

A protein complex that interacts with the carboxy-terminal domain of the largest subunit of RNA polymerase II and plays an active role in transducing the signal from a transcription factor to the transcriptional machinery. The core mediator complex has a stimulatory effect on basal transcription, and contains most of the same subdomains as the larger form of mediator complex -- a head domain comprising proteins known in Saccharomyces as Srb2, -4, and -5, Med6, -8, and -11, and Rox3 proteins; a middle domain comprising Med1, -4, and -7, Nut1 and -2, Cse2, Rgr1, Soh1, and Srb7 proteins; and a tail consisting of Gal11p, Med2p, Pgd1p, and Sin4p -- but lacks the regulatory subcomplex comprising Ssn2, -3, and -8, and Srb8 proteins. Metazoan core mediator complexes have similar modular structures and include homologs of yeast Srb and Med proteins.

Genes annotated directly: part of, IBA (10):
- AT5G20170 (RNA polymerase II transcription mediator)
- AT5G03220 (Mediator complex, subunit Med7)
- AT5G02850 (hydroxyproline-rich glycoprotein family protein)
- SWP (RNA polymerase II transcription mediator)
- AT4G09070 (TATA-binding related factor (TRF) of subunit 20 of Mediator complex)
- AT2G22370 (mediator of RNA polymerase II transcription subunit)
- AT5G03500 (Mediator complex, subunit Med7)
- MED6 (RNA polymerase transcriptional regulation mediator-like protein)
- MED31 (SOH1 family protein)
- AT2G28230 (TATA-binding related factor (TRF) of subunit 20 of Mediator complex)

Identifier: GO:0070847
Synonyms: C mediator complex; S mediator complex
Parent terms: is a RNA polymerase II transcription regulator complex
